# FELODIPINE

Organism: Homo sapiens
Source: Enrichr library DGIdb Drug Targets 2024
Set type: protein targets of a drug or compound
Resource: https://dgidb.org/

Genes (14):
ABCB1 ABCG2 CACNA1C CACNA1D CACNA1F CACNA1S CACNA2D1 CACNB2 CYP3A4 CYP3A5 GMNN LEP MAPT MYO9B
